Relations of Homo sapiens ACBD6 in curated interaction databases, through Pathway Commons

ACBD6 interacts with AP5S1 (BioGRID) [PMID 33961781]; APP (BioGRID) [PMID 21832049]; ATG7 (BioGRID) [PMID 33961781]; CAMK2D (IntAct) [PMID 26621918]; CTU1 (BioGRID) [PMID 33961781]; CTU2 (BioGRID) [PMID 33961781]; FAM110D (BioGRID) [PMID 33961781]; FAS (BioGRID) [PMID 34917906]; HES6 (BioGRID) [PMID 33961781]; HIF1AN (BioGRID) [PMID 33961781]; HNF4A (BIND) [PMID 14988562]; HOXC8 (BioGRID) [PMID 33961781]; HSPB1 (IntAct/BioGRID) [PMID 25277244]; IKBKG (IntAct/BioGRID) [PMID 20098747]; NMT1 (IntAct/BioGRID) [PMID 26621918, 32296183, 33961781]; NMT2 (IntAct/BioGRID) [PMID 26621918, 32296183, 33961781]; SELENOH (BioGRID) [PMID 33961781]; SF3B4 (BioGRID) [PMID 35831314]; SRC (IntAct) [PMID 26621918]; TULP3 (BioGRID) [PMID 33961781]; UGGT1 (IntAct) [PMID 26621918]; URM1 (BioGRID) [PMID 33961781].